Gene set: mRNA cis splicing, via spliceosome (GO:0045292)
Species: Saccharomyces cerevisiae
Database: YeastEnrichr library GO Biological Process 2018
Set type: genes annotated to a Gene Ontology biological process

Genes (10):
- CLF1 (Clf1p)
- CWC15 (U2-type spliceosomal complex subunit CWC15)
- CWC2 (active spliceosome conformation promoter CWC2)
- PRP28 (mRNA splicing protein PRP28)
- PRP39 (Prp39p)
- PRP42 (mRNA splicing protein PRP42)
- PRP9 (SF3a splicing factor complex subunit PRP9)
- RIM4 (Rim4p)
- SNU66 (U4/U6-U5 snRNP complex subunit SNU66)
- YHC1 (Yhc1p)
